Organism: Mus musculus
Source: miEAA, miRWalk GO mature

microRNAs (27):
- mmu-let-7b
- mmu-let-7b-5p
- mmu-mir-100
- mmu-miR-124-3p
- mmu-miR-142a-3p
- mmu-miR-149-5p
- mmu-miR-15a-5p
- mmu-miR-16-5p
- mmu-miR-181a-1-3p
- mmu-miR-181a-5p
- mmu-miR-195a-5p
- mmu-miR-210-3p
- mmu-miR-223-3p
- mmu-miR-26a-5p
- mmu-miR-30e-5p
- mmu-miR-340-5p
- mmu-miR-34a-5p
- mmu-miR-34c-5p
- mmu-miR-362-5p
- mmu-miR-375-3p
- mmu-miR-449a-5p
- mmu-miR-497a-5p
- mmu-miR-503-5p
- mmu-miR-541-5p
- mmu-miR-758-3p
- mmu-miR-7b-5p
- mmu-miR-9-5p

microRNA set: GO0016049 cell growth
